# regulation of chromosome separation (GO:1905818)

Organism: Drosophila melanogaster
Source: FlyEnrichr library GO Biological Process GeneRIF Predicted zscore
Set type: genes predicted for the term from their co-expression with genes already linked to it

Genes (10):
polybromo, dup, Sym, Marcal1, mu2, Cenp-C, rig, nito, Nup154, CoRest
